Relations of Homo sapiens PCM1 in MSigDB transcription factor motif sets, through Pathway Commons

PCM1 has its expression controlled by LEF1; MYOD1; SP1; SREBF1; TCF3; TCF4.